Phenotype: Ambiguous genitalia
Organism: Homo sapiens
Source: Human Phenotype Ontology gene annotations
A genital phenotype that is not clearly assignable to a single gender. Ambiguous genitalia can be evaluated using the Prader scale: Prader 0: Normal female external genitalia. Prader 1: Female external genitalia with clitoromegaly. Prader 2: Clitoromegaly with partial labial fusion forming a funnel-shaped urogenital sinus. Prader 3: Increased phallic enlargement. Complete labioscrotal fusion forming a urogenital sinus with a single opening. Prader 4: Complete scrotal fusion with urogenital opening at the base or on the shaft of the phallus. Prader 5: Normal male external genitalia. The diagnosis of ambiguous genitalia is made for Prader 1-4.
Identifier: HP:0000062
Synonyms: Ambiguous external genitalia; Ambiguous external genitalia at birth; Intersex genitalia
Parent terms: is a Abnormal external genitalia morphology
Child terms with annotated genes: Ambiguous genitalia, male (12); Ambiguous genitalia, female (9); Gonadal tissue inappropriate for external genitalia or chromosomal sex (1); True hermaphroditism (21); Ovotestis (8)

Genes with this phenotype in their diseases (121):
- AKR1C2 (aldo-keto reductase family 1 member C2): 46,XY disorder of sex development due to testicular 17,20-desmolase deficiency (OMIM:614279)
- AKR1C4 (aldo-keto reductase family 1 member C4): 46,XY disorder of sex development due to testicular 17,20-desmolase deficiency (OMIM:614279)
- AR (androgen receptor): Partial androgen insensitivity syndrome (ORPHA:90797, frequent)
- ARX (aristaless related homeobox): X-linked lissencephaly with abnormal genitalia (ORPHA:452, very frequent); X-linked lissencephaly with abnormal genitalia (OMIM:300215)
- ATP6V1B2 (ATPase H+ transporting V1 subunit B2): DOORS syndrome (ORPHA:79500, very rare)
- ATRX (ATRX chromatin remodeler): X-linked alpha-thalassemia-intellectual disability syndrome (ORPHA:847, very frequent)
- B9D1 (B9 domain containing 1): Meckel syndrome, type 9 (OMIM:614209, 1/1); Meckel syndrome (ORPHA:564, frequent)
- B9D2 (B9 domain containing 2): Meckel syndrome (ORPHA:564, frequent)
- BDNF (brain derived neurotrophic factor): WAGR syndrome (ORPHA:893, occasional)
- BMP15 (bone morphogenetic protein 15): 46,XX gonadal dysgenesis (ORPHA:243)
- BNC1 (basonuclin zinc finger protein 1): 46,XX gonadal dysgenesis (ORPHA:243)
- BUB1 (BUB1 mitotic checkpoint serine/threonine kinase): Mosaic variegated aneuploidy syndrome (ORPHA:1052, occasional)
- BUB1B (BUB1 mitotic checkpoint serine/threonine kinase B): Mosaic variegated aneuploidy syndrome (ORPHA:1052, occasional); mosaic variegated aneuploidy syndrome 1 (OMIM:257300)
- BUB3 (BUB3 mitotic checkpoint protein): Mosaic variegated aneuploidy syndrome (ORPHA:1052, occasional)
- CC2D2A (coiled-coil and C2 domain containing 2A): Meckel syndrome (ORPHA:564, frequent)
- CDON (cell adhesion associated, oncogene regulated): Microform holoprosencephaly (ORPHA:280200, occasional)
- CEP120 (centrosomal protein 120): short-rib thoracic dysplasia 13 with or without polydactyly (OMIM:616300)
- CEP290 (centrosomal protein 290): Meckel syndrome (ORPHA:564, frequent)
- CEP41 (centrosomal protein 41): Joubert syndrome 15 (OMIM:614464, occasional)
- CEP57 (centrosomal protein 57): Mosaic variegated aneuploidy syndrome (ORPHA:1052, occasional)
- CHD4 (chromodomain helicase DNA binding protein 4): Sifrim-Hitz-Weiss syndrome (OMIM:617159)
- CILK1 (ciliogenesis associated kinase 1): endocrine-cerebro-osteodysplasia syndrome (OMIM:612651)
- CKAP2L (cytoskeleton associated protein 2L): Filippi syndrome (OMIM:272440, occasional)
- COX7B (cytochrome c oxidase subunit 7B): Microphthalmia with linear skin defects syndrome (ORPHA:2556, occasional)
- CRIPTO (cripto, EGF-CFC family member): Microform holoprosencephaly (ORPHA:280200, occasional)
- CSPP1 (centrosome and spindle pole associated protein 1): Meckel syndrome (ORPHA:564, frequent)
- CTU2 (cytosolic thiouridylase subunit 2): microcephaly, facial dysmorphism, renal agenesis, and ambiguous genitalia syndrome (OMIM:618142, 1/3)
- CYB5A (cytochrome b5 type A): methemoglobinemia type 4 (OMIM:250790, 1/1)
- CYP11B1 (cytochrome P450 family 11 subfamily B member 1): Congenital adrenal hyperplasia due to 11-beta-hydroxylase deficiency (ORPHA:90795, very frequent)
- CYP17A1 (cytochrome P450 family 17 subfamily A member 1): congenital adrenal hyperplasia due to 17-alpha-hydroxylase deficiency (OMIM:202110)
- DHCR24 (24-dehydrocholesterol reductase): Desmosterolosis (ORPHA:35107, occasional)
- DHCR7 (7-dehydrocholesterol reductase): Smith-Lemli-Opitz syndrome (ORPHA:818, frequent); Smith-Lemli-Opitz syndrome (OMIM:270400, 2/5)
- DHX37 (DEAH-box helicase 37): 46,XY partial gonadal dysgenesis (ORPHA:251510, very frequent); Testicular regression syndrome (ORPHA:983, very frequent)
- DISP1 (dispatched RND transporter family member 1): Microform holoprosencephaly (ORPHA:280200, occasional)
- DLL1 (delta like canonical Notch ligand 1): Microform holoprosencephaly (ORPHA:280200, occasional)
- DYNC2H1 (dynein cytoplasmic 2 heavy chain 1): Short rib-polydactyly syndrome, Verma-Naumoff type (ORPHA:93271, frequent); asphyxiating thoracic dystrophy 3 (OMIM:613091, occasional)
- DYNC2I1 (dynein 2 intermediate chain 1): Short rib-polydactyly syndrome, Verma-Naumoff type (ORPHA:93271, frequent); short-rib thoracic dysplasia 8 with or without polydactyly (OMIM:615503)
- DYNC2I2 (dynein 2 intermediate chain 2): Short rib-polydactyly syndrome, Verma-Naumoff type (ORPHA:93271, frequent)
- FAAP100 (FA core complex associated protein 100): Fanconi anemia complementation group X (OMIM:621258, 1/3)
- FDXR (ferredoxin reductase): Optic atrophy-ataxia-peripheral neuropathy-global developmental delay syndrome (ORPHA:543470, occasional); multiple mitochondrial dysfunctions syndrome 9B (OMIM:620887, 1/1)
- FGF8 (fibroblast growth factor 8): Microform holoprosencephaly (ORPHA:280200, occasional)
- FGFR1 (fibroblast growth factor receptor 1): Microform holoprosencephaly (ORPHA:280200, occasional)
- FIGLA (folliculogenesis specific bHLH transcription factor): 46,XX gonadal dysgenesis (ORPHA:243)
- FOXH1 (forkhead box H1): Microform holoprosencephaly (ORPHA:280200, occasional)
- FRAS1 (Fraser extracellular matrix complex subunit 1): Fraser syndrome (ORPHA:2052, frequent)
- FREM2 (FRAS1 related extracellular matrix 2): Fraser syndrome (ORPHA:2052, frequent); Fraser syndrome 2 (OMIM:617666, 3/3)
- FSHR (follicle stimulating hormone receptor): 46,XX gonadal dysgenesis (ORPHA:243)
- FUZ (fuzzy planar cell polarity protein): Caudal regression syndrome (ORPHA:3027, occasional)
- FZD2 (frizzled class receptor 2): Autosomal dominant omodysplasia (ORPHA:93328, occasional)
- GAS1 (growth arrest specific 1): Microform holoprosencephaly (ORPHA:280200, occasional)
- GATA4 (GATA binding protein 4): testicular anomalies with or without congenital heart disease (OMIM:615542, 2/3); 46,XY partial gonadal dysgenesis (ORPHA:251510, very frequent)
- GLI2 (GLI family zinc finger 2): Microform holoprosencephaly (ORPHA:280200, occasional)
- GLI3 (GLI family zinc finger 3): Pallister-Hall syndrome (ORPHA:672, very rare); Isolated tibial hemimelia (ORPHA:93322, very rare)
- GRIP1 (glutamate receptor interacting protein 1): Fraser syndrome (ORPHA:2052, frequent)
- HCCS (holocytochrome c synthase): Microphthalmia with linear skin defects syndrome (ORPHA:2556, occasional)
- HOXD13 (homeobox D13): VACTERL/VATER association (ORPHA:887, occasional)
- HSD17B3 (hydroxysteroid 17-beta dehydrogenase 3): 46,XY difference of sex development due to 17-beta-hydroxysteroid dehydrogenase 3 deficiency (ORPHA:752, very frequent)
- HSD3B2 (hydroxy-delta-5-steroid dehydrogenase, 3 beta- and steroid delta-isomerase 2): congenital adrenal hyperplasia due to 3-beta-hydroxysteroid dehydrogenase deficiency (OMIM:201810)
- IFT80 (intraflagellar transport 80): Short rib-polydactyly syndrome, Verma-Naumoff type (ORPHA:93271, frequent)
- IFT81 (intraflagellar transport 81): short-rib thoracic dysplasia 19 with or without polydactyly (OMIM:617895)
- IGF2 (insulin like growth factor 2): Silver-Russell syndrome 3 (OMIM:616489, 1/4)
- IRF6 (interferon regulatory factor 6): Autosomal dominant popliteal pterygium syndrome (ORPHA:1300, occasional)
- KCNK3 (potassium two pore domain channel subfamily K member 3): developmental delay with sleep apnea (OMIM:621402, 1/6)
- MAP3K1 (mitogen-activated protein kinase kinase kinase 1): 46,XY partial gonadal dysgenesis (ORPHA:251510, very frequent)
- MKS1 (MKS transition zone complex subunit 1): Meckel syndrome (ORPHA:564, frequent)
- MRPS22 (mitochondrial ribosomal protein S22): 46,XX gonadal dysgenesis (ORPHA:243)
- MSH4 (mutS homolog 4): 46,XX gonadal dysgenesis (ORPHA:243)
- MYRF (myelin regulatory factor): cardiac-urogenital syndrome (OMIM:618280)
- NDUFB11 (NADH:ubiquinone oxidoreductase subunit B11): Microphthalmia with linear skin defects syndrome (ORPHA:2556, occasional)
- NEK1 (NIMA related kinase 1): short-rib thoracic dysplasia 6 with or without polydactyly (OMIM:263520)
- NODAL (nodal growth differentiation factor): Microform holoprosencephaly (ORPHA:280200, occasional)
- NR0B1 (nuclear receptor subfamily 0 group B member 1): 46,XX testicular difference of sex development (ORPHA:393, very frequent); 46,XY partial gonadal dysgenesis (ORPHA:251510, very frequent)
- NR2F2 (nuclear receptor subfamily 2 group F member 2): 46,xx sex reversal 5 (OMIM:618901, 3/3)
- NR3C1 (nuclear receptor subfamily 3 group C member 1): Generalized glucocorticoid resistance syndrome (ORPHA:786, occasional)
- NR5A1 (nuclear receptor subfamily 5 group A member 1): 46,XX testicular difference of sex development (ORPHA:393, very frequent); 46,XY partial gonadal dysgenesis (ORPHA:251510, very frequent); 46,XX ovotesticular difference of sex development (ORPHA:2138, very frequent); 3 more
- NUP107 (nucleoporin 107): 46,XX gonadal dysgenesis (ORPHA:243)
- PAX6 (paired box 6): WAGR syndrome (ORPHA:893, occasional)
- PBX1 (PBX homeobox 1): congenital anomalies of kidney and urinary tract syndrome with or without hearing loss, abnormal ears, or developmental delay (OMIM:617641)
- POLR3H (RNA polymerase III subunit H): 46,XX gonadal dysgenesis (ORPHA:243)
- POR (cytochrome p450 oxidoreductase): congenital adrenal hyperplasia due to cytochrome P450 oxidoreductase deficiency (OMIM:613571); Congenital adrenal hyperplasia due to cytochrome P450 oxidoreductase deficiency (ORPHA:95699, occasional); Antley-Bixler syndrome with genital anomalies and disordered steroidogenesis (OMIM:201750, occasional)
- PSMC3IP (PSMC3 interacting protein): 46,XX gonadal dysgenesis (ORPHA:243)
- PTCH1 (patched 1): Microform holoprosencephaly (ORPHA:280200, occasional)
- RIPK4 (receptor interacting serine/threonine kinase 4): Bartsocas-Papas syndrome (ORPHA:1234, very frequent); Bartsocas-Papas syndrome 1 (OMIM:263650)
- RPGRIP1 (RPGR interacting protein 1): Meckel syndrome (ORPHA:564, frequent)
- RPGRIP1L (RPGRIP1 like): Meckel syndrome (ORPHA:564, frequent)
- RSPO1 (R-spondin 1): palmoplantar keratoderma-XX sex reversal-predisposition to squamous cell carcinoma syndrome (OMIM:610644)
- SHH (sonic hedgehog signaling molecule): Microform holoprosencephaly (ORPHA:280200, occasional)
- SIX3 (SIX homeobox 3): Microform holoprosencephaly (ORPHA:280200, occasional)
- SOX3 (SRY-box transcription factor 3): 46,XX testicular difference of sex development (ORPHA:393, very frequent)
- SOX9 (SRY-box transcription factor 9): 46,XX testicular difference of sex development (ORPHA:393, very frequent); Campomelic dysplasia (ORPHA:140, frequent); 46,XY partial gonadal dysgenesis (ORPHA:251510, very frequent); 2 more
- SPIDR (scaffold protein involved in DNA repair): 46,XX gonadal dysgenesis (ORPHA:243)
- SRD5A2 (steroid 5 alpha-reductase 2): 46,XY difference of sex development due to 5-alpha-reductase 2 deficiency (ORPHA:753, very frequent)
- SRY (sex determining region Y): 46,XX testicular difference of sex development (ORPHA:393, very frequent); 46,XY partial gonadal dysgenesis (ORPHA:251510, very frequent); 46,XX ovotesticular difference of sex development (ORPHA:2138, very frequent); 2 more
- SUFU (SUFU negative regulator of hedgehog signaling): Microform holoprosencephaly (ORPHA:280200, occasional)
- TBC1D24 (TBC1 domain family member 24): DOORS syndrome (ORPHA:79500, very rare)
- TCTN1 (tectonic family member 1): Meckel syndrome (ORPHA:564, frequent)
- TCTN2 (tectonic family member 2): Meckel syndrome (ORPHA:564, frequent); Meckel syndrome 8 (OMIM:613885, 1/5)
- TCTN3 (tectonic family member 3): Meckel syndrome (ORPHA:564, frequent)
- TGIF1 (TGFB induced factor homeobox 1): Microform holoprosencephaly (ORPHA:280200, occasional)
- TMEM107 (transmembrane protein 107): Meckel syndrome (ORPHA:564, frequent)
- TMEM216 (transmembrane protein 216): Meckel syndrome (ORPHA:564, frequent)
- TMEM231 (transmembrane protein 231): Meckel syndrome (ORPHA:564, frequent)
- TMEM237 (transmembrane protein 237): Meckel syndrome (ORPHA:564, frequent)
- TMEM67 (transmembrane protein 67): Meckel syndrome (ORPHA:564, frequent)
- TOE1 (target of EGR1, exonuclease): pontocerebellar hypoplasia type 7 (OMIM:614969, 10/12); Pontocerebellar hypoplasia type 7 (ORPHA:284339, frequent)
- TRAIP (TRAF interacting protein): Seckel syndrome 9 (OMIM:616777)
- TRIP13 (thyroid hormone receptor interactor 13): Mosaic variegated aneuploidy syndrome (ORPHA:1052, occasional)
- TSPYL1 (TSPY like 1): Sudden infant death-dysgenesis of the testes syndrome (ORPHA:168593, very frequent)
- TWIST2 (twist family bHLH transcription factor 2): ablepharon macrostomia syndrome (OMIM:200110, 3/10); Ablepharon macrostomia syndrome (ORPHA:920, frequent)
- TXNDC15 (thioredoxin domain containing 15): Meckel syndrome (ORPHA:564, frequent); meckel syndrome 14 (OMIM:619879, 1/4)
- UGGT1 (UDP-glucose glycoprotein glucosyltransferase 1): Congenital disorder of glycosylation, type IICC (OMIM:621381, 1/1)
- VAMP7 (vesicle associated membrane protein 7): 46,XY partial gonadal dysgenesis (ORPHA:251510, very frequent)
- VANGL1 (VANGL planar cell polarity protein 1): Caudal regression syndrome (ORPHA:3027, occasional)
- WDR35 (WD repeat domain 35): Short rib-polydactyly syndrome, Verma-Naumoff type (ORPHA:93271, frequent)
- WT1 (WT1 transcription factor): Meacham syndrome (ORPHA:3097, very frequent); nephrotic syndrome type 4 (OMIM:256370, 7/24); 46,XY partial gonadal dysgenesis (ORPHA:251510, very frequent); 1 more
- WWOX (WW domain containing oxidoreductase): 46,XY partial gonadal dysgenesis (ORPHA:251510, very frequent)
- ZFPM2 (zinc finger protein, FOG family member 2): 46,XY sex reversal 9 (OMIM:616067, 1/2); 46,XY partial gonadal dysgenesis (ORPHA:251510, very frequent)
- ZIC2 (Zic family zinc finger 2): Microform holoprosencephaly (ORPHA:280200, occasional)
- ZMYM3 (zinc finger MYM-type containing 3): intellectual developmental disorder, X-linked 112 (OMIM:301111, 1/1)
- ZNF699 (zinc finger protein 699): DEGCAGS syndrome (OMIM:619488, 2/13)
- ZSWIM7 (zinc finger SWIM-type containing 7): 46,XX gonadal dysgenesis (ORPHA:243)

Genes in whose patients this phenotype was looked for and not seen (1):
- PPFIA3 (PPFI scaffold protein A3): PPFIA3-related neurodevelopmental disorder (OMIM:621122, 0/2)

Further genes annotated to more specific terms (6):
SC5D, TNXB, WNT4, CYP11A1, TBX15, CYP19A1
